thoracic cancer
Homo sapiens, Harmonizome dataset DISEASES Text-mining Gene-Disease Association Evidence Scores

An organ system cancer located_in the thoracic cavity that develops in the different types of cells within the lungs, as well as less common cancers of the esophagus, the trachea, or the chest wall. (Human Disease Ontology, DOID_5093)

Set type: disease
Association: gene-disease associations from automated text-mining of biomedical literature
Measurement: association by text-mining

Genes (1646):
ERBB2, ESR1, PGR, BRCA1, BRCA2, EGFR, TP53, ESR2, CDH1, AKT1, CCND1, CTSD, KRT5, ERBB3, MUC1, CD44, IGF1, CHEK2, CD24, PLAU, SHBG, PTEN, PIP, RAD51, PALB2,
MTOR, ATM, TOP2A, SRC, AR, NMU, MMP9, ERBB4, CYP2D7, VEGFA, BAX, CYP2D6, IGF1R, TGFB1, SMUG1, IGFBP3, SCN10A, TOX3, CYP1B1, ABCB1, PIK3CA, MMP2, ALPP, ALPL, ALPG,
CASP3, PARP1, FOXA1, HRAS, BIRC5, CDKN1A, CYP1A1, PCNA, PTGS2, CD34, EIF3A, FGFR2, KRT19, HSD17B1, CSF3, KRT14, SCGB2A2, STAT3, PDPN, PRLR, BARD1, HEATR6, CYP19A1, TFF1, ABCG2,
GSTP1, CD6, HSD17B1P1, MAP3K1, GNRH1, CALCA, KRT8, STS, ARSH, PRL, TYMP, FN1, ALB, JUN, MDM2, BRMS1, BRMS1L, SULT1E1, VEGFC, AREG, GSTA1, NOTCH1, SULT1A1, RASSF1, CXCL12,
CDK2, LEP, CDKN2A, XRCC1, GSTA2, MX1, COMT, GSTA4, GSTA3, TYMS, GPER1, GRB7, PTHLH, HIF1A, BCL2, CASP8, AHR, FLT1, CAV1, GABARAP, CSF2, MMP11, KRT7, ANXA5, HSP90AA1,
RB1, INS, CCNB1, MIB1, LSP1, MKI67, GATA3, CD4, PLG, CDK4, GSTM1, MIR21, YBX1, RAD51C, XRCC3, EPCAM, GREB1, CXCR4, CASP9, FOS, ZEB1, TIMP1, EZH2, FASN, MIR10B,
CSN1S1, HBA1, VDR, IL2, BCL2L1, HDAC9, STAT5A, CDKN1B, BRIP1, MFGE8, HBA2, LALBA, PPIG, CDH2, FGF2, KLK3, PTK6, TWIST1, TNFSF10, MET, PAK1, TNF, MMP1, ANKRD11, CSN2,
XRCC2, BCAR3, GSTT4, GSTT1, TERT, ETV4, IL6, H2AX, MYC, H3-7, TIMP2, CCNE1, H3-3B, H3-3A, UIMC1, SULT2A1, AURKA, MRPS30, PELP1, S100A4, CASP7, SPP1, BCAR1, MMP14, CA9,
IGF2, ZHX2, NR3C1, CDK1, SPDEF, FGF1, EMSY, KDR, WWOX, MTDH, SLC4A7, IRS1, LOX, TNFRSF11B, RAC3, NCOA1, SFN, RAC1, TBX1, ZNF703, TFAP2A, BGLAP, HSD17B2, KRAS, KRT20,
MLH1, NCOA3, SQSTM1, DNMT1, GRB2, PXN, ESRRA, CDC42, ERCC2, SOD2, FGFR1, RAD50, RPS6KB1, IGHV3-30, DPYD, SLC2A1, ZNF217, ZNF350, SNCG, WNT1, NRAS, ITGA2, SST, SIPA1, MTA1,
TOP1, SERPINE1, BMI1, SFRP1, CHEK1, HOXB13, BAG1, FOXP3, MTHFR, MUCL1, CCAR2, FHIT, MRE11, AKT2, CYP1A2, MIER1, PLK1, SLC39A6, THBS1, PPM1D, SKP2, TNC, EIF4E, CYP3A4, IGFBP5,
CTSB, NELFB, TOPBP1, ACP3, HDAC1, S100A7, GPX1, TSG101, KRT18, PTH, JAK2, PPARG, MSH2, RAD51B, SMAD2, WNT5A, NCOR1, CD86, LEPR, ALCAM, MAPK3, NME2, CHMP2A, NAT2, DNMT3B,
HSD17B6, IGFBP1, PPP3R1, F8, MAGED2, GPR176, TPD52, XIAP, INSR, GAPDH, PHB2, ELAVL1, COL18A1, HPSE, HLA-A, CISH, BCL2L11, ACTB, ZEB2, ODC1, TENM1, STAT1, FOXM1, MMP7, TYRO3,
CCND2, CYP2B6, TNS1, BECN1, GADD45A, TGFBR2, MMP3, SNAI1, SDC1, ABCC1, SEBOX, SLC5A5, FASLG, MMP13, CYTIP, CCN6, FANCD2, GPX4, MIR221, EIF2AK3, TSPO, MUC21, PRKN, ETS1, MGP,
ERCC1, NRG1, KLK10, ACTG1, FOSL1, CTNND1, MUC2, CDC25A, CTNNB1, LMTK3, BCAS1, FGFR4, VCP, HSPA4, STAT5B, ZNF365, AMPH, APOD, TGFB2, CSK, PRKDC, PKN1, TFAP2C, NEK2, TIMP3,
CST6, PIN1, CXCL8, ID1, NME1, WT1, ADAM12, CDC25C, FGF4, SATB1, CAT, FSCN1, GPX5, CTTN, IGFBP2, NME1-NME2, TACC1, SMAD3, SAFB, CSF1, MAPK8, WNT10B, RARB, HNF4A, AGR2,
TENM2, CTSS, CCN5, TNFSF11, FGF3, CDK6, MTA3, TENM4, POR, CCN1, HPGDS, CYP2C19, AKT3, SERPINB1, RRM1, SOX2, PROM1, JAG1, DHFR, NBN, SMAD4, PHB1, CD68, NANOG, SPHK1,
CSF1R, RALA, FTL, NHERF1, PXT1, SCUBE2, RNF115, EIF4EBP1, NBL1, FTH1, ABCC3, SLC16A4, SCGB1D2, NOTCH4, DNTT, CARM1, ABCC11, DIRAS3, HBEGF, AKR1C3, AKIP1, TGFBR1, BUB1B, MUC4, KISS1,
GRP, TRAF4, SLC16A3, LGALS3, NCOA2, IBSP, LYVE1, GLI1, UGT1A1, CYP2C9, KLF4, HGF, ERCC4, HOXD10, RAD52, ELF5, PTTG1, PRSS50, CREB1, CLDN7, TK1, TMX2, IRS2, PCGF2, EPHA2,
HLA-B, MUC5B, EZR, HOXA5, TRERF1, AFP, MYBL2, SNAI2, RNASEH2A, CRP, SYP, TNFRSF11A, ENG, MAP1LC3B, NFKBIA, NCAM1, ICAM1, XRCC6, TFRC, MIR222, MSH6, RRP1B, ANXA1, NQO1, REL,
DKK1, AKR1B1, NEDD9, MIR31, TICAM2, STMN1, TPD52L1, MCRIP2, RERG, RELA, HDAC6, TAP1, CLDN3, IGF2R, CTCF, SPARC, RET, CCNE2, MTR, NPTN, COX11, ENPP2, TFF3, LAMTOR5, GET4,
SH3RF1, NAT1, KPNA1, NPAS2, IL3, PTPN11, PEBP1, NRP1, LONP1, CCL2, PNMA2, CLDN4, KLK5, TRIM25, BSG, MSN, BMP6, MCM7, MYB, PDPK1, F2, PTPA, TXN, HNMT, IL1B,
GART, SYK, PTN, MMP17, HPGD, WWP1, IL11, MDC1, SCGB2A1, BCAS2, UBE2H, CCL5, RELB, ZNF135, UGT2B7, FOXC2, TRPS1, RB1CC1, CCDC170, TBX2, HTR3A, PTPN12, UBE2C, TACC2, DVL1,
CALM1, UGT1A6, PRRC2A, CALM3, NR5A2, MIR210, CALM2, DICER1, MIR146A, SERPINB5, CCN2, TBX3, ENO2, POMC, B2M, KDM1A, RUNX2, DNAH8, CHKA, IFNA1, DLX4, PLEKHB1, UGT1A4, STARD10, ELF3,
MCAM, HAS2, DECR1, PGRMC1, GABRP, RARA, RCC1, MIR145, IDO1, CCND3, TGFB3, EGR1, S100A14, XPC, EPO, PLAUR, WNT3A, MAPK14, PRDM14, AURKB, SIX1, CDAN1, CUL1, LGMN, STK11,
GPI, ADO, NRG3, CCR7, HLA-C, NBR2, NUMB, ARHGEF16, HIC1, SHC2, SIAH2, PDGFRB, NRG2, SP1, AXL, HSF1, DDX5, KAT2B, SELE, RECK, TF, NDRG1, TUBA1A, ITGB3, MIR17,
MTRR, NUP62, LGALS1, S100P, SCGB3A1, CEACAM6, ARF6, WNT7B, FGF8, RHBDD2, GSN, ADAM17, KLK14, ANXA2, F3, SHMT1, ARL17B, ALK, FLT4, MUC6, CHGA, ADAMTS2, MAPT, SVEP1, ABCC2,
PER2, FOXC1, ETS2, PPFIA1, CREM, BIRC2, XRCC4, ITGAM, APOBEC3B, ENO1, SERPINB2, KLF8, PCCA, CSNK1E, PTMS, CRYZ, RAB25, ALDH3A1, CTSK, ADAM9, MAPK1, CEBPD, NRG4, INPP4B, PRDX5,
FGF7, CRY2, FGD1, LRP6, RHOB, PUM1, TMX1, CDX2, KLF5, PITPNM3, MAD2L1, CD82, RHOBTB2, GRN, MCM2, AZGP1, CYP24A1, EPHB4, SIRT1, LCN2, KLK6, CLDN1, FBXO10, ALDH1A1, FANCA,
KLF10, STARD3, KPNA2, SLC5A7, HPR, B3GAT2, ILK, RPS6, FADD, PDCD4, AGO2, LGALS7, PDZK1, MAD2L1P1, GSR, DDX53, LGALS4, GAB2, ACD, GSK3B, BANP, RUNX3, SPAG9, LARS1, MIR148B,
RARS1, CDK10, CYP2C8, SULT1A2, BBC3, NEK10, HSD3B1, MBTPS1, IRF1, PRSS3, CACNA1B, ID4, MIEN1, PMS2, MT1E, ARHGAP5, BHLHE41, ATF2, GMNN, MTHFD2, AKR1C1, COPS5, CCL21, AKAP13, RBBP8,
THRA, ITIH5, NR1I2, PROX1, MDM4, BNIP3, SERPINA6, CDC20, S100A8, MAGEA3, HOXB9, SMURF2, FANCF, SPMIP6, ASXL1, MLLT1, MID2, OGG1, SFRP2, PTPRD, GIPC1, TXNL1, GLB1, CD151, PTPN1,
CXCL1, SLC35A2, SAFB2, TRIM44, TGDS, DROSHA, NUPR1, PTGER4, APEX1, CTSL, UBE2N, NCOR2, SEMA3B, RAP1A, BRAP, FBLN1, ADAM15, XBP1, ST8SIA1, HK1, ATR, UGT2B15, CDC6, AIFM1, YY1,
VEGFD, NRIP1, ERCC5, CDH13, PHGDH, TIAM1, EBAG9, RAB31, ING1, BCL2L12, UPP1, AXIN2, UGT1A8, APP, FOLH1, CSH1, CLCA2, PARP2, MRPL36, CDH11, CTSC, PRMT2, WEE1, CLDN6, CBL,
AK6, THEMIS2, NOTCH2NLA, VIM, RBM3, CLOCK, NOS3, NR1D1, C1QBP, NME3, WNT6, ZNF35, CREBBP, IGFBP6, CTCFL, FABP3, CYP17A1, CRY1, NT5E, CTLA4, LCK, SUZ12, DACH1, KDM4A, AXIN1,
LUM, BUB1, CTBP1, SKP1, PSMD11, KLF17, RRM2, LGALS7B, CITED4, ANGPTL4, TIMM13, HUNK, PIDD1, TRPC6, SERPINC1, PAEP, MST1, FLOT2, CSH2, GEN1, LTF, GSTM2, KITLG, CBR3, MMP12,
ESRP1, CHDH, NOTCH2, CLSPN, BCAS3, FAT1, MAP3K20, GPNMB, UGT1A10, DIABLO, PKM, COL1A2, IL1A, RNF146, EFNA1, UGT1A7, EPHA10, CGB7, MAPK9, CGB5, STC2, VAV2, LIG4, FSCN3, SSTR2,
RNF8, H4C3, H4C2, H4C1, H4C6, H4C5, H4C4, H4C12, H4C11, H4C9, H4C8, H4C15, UGCG, H4C14, ST14, MIR26B, ITGB4, H4C13, H4C16, PGAP3, KMT2A, ST6GALNAC1, JPT1, HDAC2, ST13,
HMMR, LYZ, UGT2B11, CDH5, CUEDC2, THY1, BMP2, CXCL10, CCNA1, ECHDC1, GHR, MAP4, CEBPB, VCAN, UGT2B10, MYCL, JAK1, NME4, PRC1, ADIPOR1, MIRLET7B, CD80, MPIG6B, HSP90B1, IL4,
CCNA2, MTBP, HMGA2, CD79A, GDPD5, DAPK1, RBP1, CEACAM1, ABCC5, ESRRG, ARHGDIB, LAP3, CSPG4, CGB3, NKX2-1, CGB8, GJA1, EREG, STC1, FSCN2, DCN, PITX2, LDHA, HK2, FOXP2,
NR2F6, BIRC3, E2F4, ANGPT2, QSOX1, FYN, MECOM, BTG2, BMP7, DUSP4, MIR22, RDX, PGF, AMH, NAALAD2, FBXW7, CUL3, MYL9, FAP, NOP16, VCAM1, E2F3, G6PD, UBE2V2, PABPC1,
FZD1, LXN, ARRDC3, SPAM1, ERLIN2, CUL4A, KLK13, VWF, HP, CBFA2T3, CA12, CXCL9, EDNRB, PSMC6, LPO, TLE3, STXBP4, DNAJB6, SOCS2, ATAD2, UGT8, PHLDA1, ATF3, UGT1A5, BLID,
ERVW-1, ITGA6, LSM1, SP3, IQGAP1, BIN1, ARHGAP1, MIR183, CLU, FABP7, CCR4, POU4F2, TPD52L2, FOXO1, RAD21, PER1, ACKR5, CIP2A, ZNF410, CTRL, NUCLEOLIN, CYP4Z1, SMYD3, LZTS1, PPP2CA,
CD33, ZFYVE9, CALR, CD83, TNKS, ST3GAL1, ZNF668, ITGB1, SMAD7, DDO, SERPINB3, LAPTM4B, SHC1, CDC25B, GRPR, GOT2, EIF3E, PYGM, VCL, PRF1, HEXIM1, SRSF1, CDKN1C, IL10, SLC25A43,
SND1, ACT, MELK, MIR19A, PTS, CSTA, ARFGEF3, PLK2, RPAP1, UHRF1, FUT4, JUP, MRAP, RPS18P12, GHRH, RPS18, MTX2, NBPF10, UGT1A9, TACSTD2, UGT1A3, NGF, GH1, PLEK, MRPS7,
TYW2, EGLN2, LASP1, RAD9A, SRA1, DAXX, GGT1, FOXF1, BTC, MIR203A, ATG7, FANCC, ANTXR1, FKBP4, NOTCH3, CRYAB, PTER, SRD5A2, CD276, DCPH1, NUS1, PLPP4, CDKL2, S100A9, TXN2,
CILK1, TEK, NUP88, ADAM28, RNF11, NES, THRSP, HMGA1, WWTR1, BABAM1, TTC4, HSD17B14, IDH2, NDRG2, BIK, WNT2B, MIR191, DNMT3A, CTHRC1, RPL19, EIF4G1, STARD13, TRPM7, EPHX1, ARHGAP35,
ITIH4, TP73, SLC6A7, MVP, BHLHE40, B3GAT1, POSTN, GP2, KDM5B, ADAM23, ARTN, YAP1, CIZ1, CD9, DNAJC12, SALL4, NPHS1, HSPB1, GLO1, TATDN1, INSC, PDGFB, FGFR3, ETV3, MNX1,
SLC30A1, DLC1, RBPJ, EPHA5, CCN4, AP2B1, HES5, EGLN3, ADAMTS1, CD40, RASAL2, RABL6, DDR1, CARD17P, FXYD3, CYP2E1, GGTLC2, LIF, PAX2, APAF1, DCD, UTP20, PA2G4, CYP2A6, S100A2,
C19orf48P, TGM2, CENPF, HDAC3, ST6GALNAC2, SLC7A5, HOXA1, PRDX1, FOLR1, PLAT, CRABP2, CBR1, DLL4, FCGR1A, GZMM, KRT17, DDIT3, ELK3, NFE2L2, KLK9, GUSB, RAD54B, HYAL2, DNPEP, MAP2K4,
ESPL1, RPLP0, ERH, HSPD1, CERS4, MT1H, SMARCA2, MTA2, SLC39A7, PEPD, MSH3, PINX1, MCPH1, JUND, BAK1, LOXL2, KMT5C, TNFRSF10B, TOX, P4HB, SEC14L2, KLK1, AKR1C2, CDH3, GPRC5A,
DUSP1, S100A6, PPARA, NEK3, OSM, F2R, TJP1, SRF, RPSA, HSD11B2, MRPL40, LRP5, NUCKS1, ADH1B, HOXB7, CUX1, CYP27B1, CXCR3, TNFRSF1A, IGLV2-8, EPOR, STMN3, WBP2, KISS1R, MIR107,
LGALS3BP, RPS6KA5, TXNRD2, PTPN3, POLL, PTGS1, FOXP1, WASF3, RASA1, PIH1D1, MIR93, PRKCZ, NEK8, RER1, NENF, DSC3, SOX4, EPHA4, TTR, PTPN13, BEX1, CDC14A, AGTR1, BEX2, CFB,
ADAM10, IGFBP7, ALDH1A3, RACK1, FLOT1, GZMB, NDUFS4, ZYX, SHH, GHRHR, CASP6, EEF2K, CCDC88A, SMARCE1, SLX4, MSLN, CSN3, CXCL14, AMBP, FOXO3, CRK, CALCOCO1, MRPS15, BCL2L2, BTN1A1,
PDGFC, RAB27B, SLC22A16, SELP, RNASEL, PFN1, PIGT, ROPN1L, IGFBP4, RPS6KA6, ARHGAP18, ACE, KIFC3, ANG, CLDN2, KLK12, MT1G, SMO, SMARCA4, PYGB, ITGAV, CXCR1, FZD7, PTPRG, TOP3A,
CERS6, IARS1, ASAP1, FKBPL, HSD17B12, TGFA, PYGL, CLEC10A, CD69, RICTOR, ZFHX3, ZKSCAN7, MT1F, AMOT, BPHL, CD19, ARID4A, TXNRD1, RACGAP1, SULT2B1, TPH1, BCL6, RPS6KA1, ZBTB10, ADAMTS15,
DDX19B, LEF1, GPANK1, MGAT5, NR2F2, NPM1, CDKN2B, CIB1, ISG15, BCCIP, THRB, PIK3R1, KLK8, FOSB, SRP72, CD27, NRP2, LRIG1, TIPARP, FICD, ATP6V1C1, MAGEA1, GOT1, KLK2, PIAS1,
UGT2B4, RAB11FIP1, PSG9, LYN, RPL37A, LOXL4, NTRK3, ARHGDIA, SLCO2B1, KLK11, TP53BP1, RNF168, PI3, TWIST2, MNT, HMOX1, SOCS3, HAS1, GPR139, ATRIP, DDX21, PTCH1, CXCR2, APOA1, WNT10A,
RSF1, SOX17, MLANA, KCNJ3, LMO4, WNT2, MAST2, MAP2K1, PTP4A2, LDB1, SIAH1, ASPN, TKTL1, TRH, CASP5, LDHB, LARP1, JAG2, ETV6, PLPP5, VPS4B, MMP8, F11R, ACACA, ROBO1,
CLIC3, VIP, UGT2B17, TXNIP, CDCP1, PLAC1, TLR9, UBE2B, SF3A1, TPM4, SACK1A, CEP55, HNRNPC, DLL1, MIF, SCD, MMP10, NFIB, PRDX2, ORAI3, PER3, CD59, WNT11, CCNB2, KLK4,
CD2BP2, EPSTI1, GRHL2, UBE2K, POLQ, HMG20B, RAC2, KAT5, MTSS1, NUMA1, IKBKE, SPHK2, ATG5, MDK, PLD2, WNT5B, MED1, KLRK1, TRIM62, CCR5, HSPA5, BST2, NTSR1, YWHAZ, TAF8,
EIPR1, CITED2, TIMELESS, SRY, SLC7A11, MT2A, ID3, TNFRSF12A, CD63, RRAS2, ODAM, KIF2C, HORMAD1, TMEM259, ECM1, CDA, MCM3, EDN1, GDF15, SASH1, LIG3, HBP1, HGFAC, GADD45B, PBK,
SDC2, POT1, EGFL7, ORAI1, TCF7L2, CLDN11, EPHB6, THBS2, WNT3, MMP27, PTGIS, BLTP2, RBFOX3, OGDHL, TSPYL4, TIE1, ZBTB7A, PTK2, PPP1CB, TFDP1, POLD1, CCL13, PAK4, FZD10, KLF6,
PSAT1, TSC2, FBXO17, MPO, DDB2, UBC, VWA5A, HPD, ANGPT1, KDM4C, PSG5, EDNRA, EYA2, APC, SLC4A4, TPM1, SARS1, SLCO1B3, HYAL1, PIK3CG, NRARP, GLCE, HUS1, PGC, CENPE,
CASP2, BMP4, EPB41, CCNC, STAT6, GGH, GLS, PPP1CC, JAK3, NDUFA5, CD163, CASR, L1CAM, USP17L2, RPS27A, BRD4, NEFL, FBXL17, SERPINB6, PLK3, KHDRBS1, HLA-G, P4HA1, HOXC10, VIPR1,
VAV1, TOP2B, SULF1, PPP2R1B, KLK7, TNN, CFD, LST1, NF1, PIAS3, CNN1, DUSP3, NDUFB11, ARRB1, DNM2, TP53BP2, KAT7, PZP, ICAM5, MAGEA4, BAP1
